amelogenesis imperfecta type 1A
Rattus norvegicus, Alliance of Genome Resources disease annotations

An amelogenesis imperfecta that has material basis in heterozygous mutation in the beta-3 laminin gene (LAMB3) on chromosome 1q32.

Identifier: DOID:0110054
Synonyms: AI1A; AMELOGENESIS IMPERFECTA, HYPOPLASTIC TYPE IA; amelogenesis imperfecta, local hypoplastic form; AMELOGENESIS IMPERFECTA, TYPE IA; generalized microdontia; Hypoplastic type amelogenesis imperfecta
Parent terms: is a autosomal dominant disease; is a amelogenesis imperfecta
Evidence codes: IEA electronic annotation

Associated genes (1):
- Lamb3 (laminin subunit beta 3): implicated via orthology, IEA based on LAMB3 (Hsa)
